Organism: Homo sapiens
Source: DSigDB
Evidence: kinase inhibitor profiling, MRC panel

Targets (1):
- MAP4K2 (mitogen-activated protein kinase kinase kinase kinase 2): 11.0% of control activity at 10.00uM

Compound: ETP 46464
